# IRF5 (interferon regulatory factor 5)

Organism: Homo sapiens
Source: ChEA3, Enrichr query co-occurrence library
Content: the 300 genes that most often appear with the factor in gene lists submitted for enrichment analysis

Co-occurring genes (299):
IRF8, CTSS, CD74, ITGB2, CSF1R, LAPTM5, HCK, CXCL10, FOS, IRF1, EGR1, ICAM1, TNFRSF1B, NCF4, PLEK, TLR2, IRF7, CDKN1A, CD44, TYROBP, UNC93B1, TOX4, SPI1, MPEG1, SLC15A3,
FCER1G, CYBB, ATF3, CD14, LGALS3, LY86, STAT1, IL10RA, CYTH4, PTPRC, HMOX1, FCGR2B, PSMB9, NCOA3, PTPN6, C1QB, CD53, MYO1F, HOOK2, ITGAM, PSMB8, AURKB, CAPG, BHLHE40, TNFAIP3,
IKZF1, CD68, CEBPB, NCF2, SLC11A1, SOCS3, ITGAL, PLD4, ITM2C, INPP5D, SELPLG, C1QA, FYB1, TNFAIP2, TGFBI, CXCL16, CCL2, SEC14L2, ALOX5AP, PIK3AP1, CD86, LSP1, IFIT3, ARHGAP30, MAFB,
CD48, C3, EGR2, JUNB, IFITM3, GBP2, RUNX1, CYBA, IFIH1, CLEC7A, C1QC, CORO1A, SYK, CD84, CTSC, ARHGAP45, GRN, AIF1, CTSH, C3AR1, CXXC1, NCKAP1L, ITGAX, HCLS1, PTAFR,
DLEC1, PRKCD, CSF2RB, TINAGL1, CXCR4, ARHGDIB, FERMT3, TGFB1, ZFP36, FGD2, CEBPA, LYN, LPXN, RAC2, HOOK3, CCL5, IFI30, CTSZ, FCGR3A, SLC7A8, VAV1, NCF1, FXYD5, PRKCB, LGALS3BP,
CSTB, CASP1, IL1RN, THEMIS2, BCL3, COTL1, B2M, TBXAS1, CD40, PLPPR3, FOSL2, CIITA, LGALS9, LCP2, TRAF3, PLAUR, CD83, LGMN, LITAF, CCR5, PLCG2, KLF6, IL1B, THBS1, JUN,
RSAD2, PTP4A3, ISG15, PLAU, PIK3R5, FGR, DDR2, PKN1, LGALS1, FGL2, PARP14, IFIT2, SIRPA, OAS2, MAP3K8, MYO1G, LILRB4, ADCY7, CTSB, ADAM8, SEPSECS, LMO2, S100A4, GDF15, TXNIP,
DOCK2, CD52, PRDM1, S100A10, TLR7, SEC14L3, RIN2, GADD45B, TGM2, STAT2, BLNK, KCTD12, CD180, LGALS13, GPNMB, VIM, SAMHD1, LY6E, UBA7, TNF, CX3CR1, CSF1, SAMD9L, SASH3, NFKB2,
PTGER4, NFKB1, MX1, DUSP12, FES, APBB1IP, CXCL2, RGS1, NFAM1, LONP1, APOE, NFKBIA, PTGS1, KLF4, ARPC1B, MYC, CD37, SLAMF7, EPSTI1, BST2, SGK1, ADAP2, PLA2G7, MSR1, FN1,
RGS10, ARHGAP9, GLIPR2, TCIRG1, SH3BP2, STAB1, IGSF6, STING1, SELL, RGS2, BTK, ADGRE1, ANXA1, SP100, TNFSF10, LAIR1, CCR1, CD300A, TLR1, DUSP6, PIK3CD, CSF3R, S100A8, HAVCR2, SEMA4A,
NFIL3, BASP1, NRROS, IL13RA1, IL2RG, CEBPD, BCL6, TREM2, SRGN, P2RY6, STAT3, EVI2A, NAPSA, S100A6, SMIM29, USP18, LRIG1, CCND1, BTG2, MRTFA, LILRB1, PTGS2, WDFY4, GPR183, IKBKE,
VCAM1, ANXA2, IRF9, EMILIN2, SERPINE1, ARHGAP25, EMP3, SOCS1, ETS1, AHNAK, PXDN, CD36, CASP4, SAMSN1, MS4A4A, CTSD, CCR2, DOCK8, DOK3, PTK2B, ID2, PARVG, CCDC88B, TLR4
